Organism: Homo sapiens
Source: Enrichr library HMDB Metabolites
Set type: enzymes and proteins linked to a metabolite
Resource: http://www.hmdb.ca/downloads

Genes (35):
AOC2, AOC3, CAT, CYP19A1, CYP1A1, CYP1A2, CYP1B1, CYP2A13, CYP2A6, CYP2A7, CYP2B6, CYP2C19, CYP2C8, CYP2C9, CYP2D6, CYP2E1, CYP2F1, CYP2J2, CYP2S1, CYP3A4, CYP3A43, CYP3A5, CYP3A7, CYP4B1, CYP4X1,
CYP4Z1, DMGDH, EPX, KDM2A, KDM2B, LPO, MPO, PIPOX, PRDX6, SARDH

Set: Formaldehyde (HMDB01426)
